Organism: Homo sapiens
Source: miEAA, miRPathDB GO Molecular function mature

microRNAs (1):
hsa-miR-149-5p

microRNA set: retromer complex binding
